DDIT4 (Homo sapiens): relations recorded in MSigDB transcription factor motif sets

DDIT4 has its expression controlled by ETS2; FOXF2; FOXO1; FOXO3; FOXO4; HIF1A [PMID 17307335]; IL10; KAT2B; LEF1; MYOD1; MYOG; NF1; PAX4; REPIN1; SRY; TFAP4; TFCP2; TGIF1; UBP1.